FLVCR1
Homo sapiens, miEAA, miRTarBase mature

microRNAs (86):
- hsa-miR-4265
- hsa-miR-6821-3p
- hsa-miR-937-5p
- hsa-miR-6877-3p
- hsa-miR-1262
- hsa-miR-411-5p
- hsa-miR-3152-3p
- hsa-miR-8054
- hsa-miR-4680-5p
- hsa-miR-4701-3p
- hsa-miR-548n
- hsa-miR-6890-5p
- hsa-miR-142-3p
- hsa-miR-6790-3p
- hsa-miR-297
- hsa-miR-640
- hsa-miR-192-5p
- hsa-miR-3663-5p
- hsa-miR-6748-5p
- hsa-miR-302c-5p
- hsa-miR-6715b-5p
- hsa-miR-3121-5p
- hsa-miR-3157-5p
- hsa-miR-6759-5p
- hsa-miR-3613-5p
- hsa-miR-943
- hsa-miR-4296
- hsa-miR-574-5p
- hsa-miR-6864-3p
- hsa-miR-3143
- hsa-miR-567
- hsa-miR-4485-5p
- hsa-miR-125a-3p
- hsa-miR-217-5p
- hsa-miR-378a-5p
- hsa-miR-6867-5p
- hsa-miR-1183
- hsa-miR-6819-3p
- hsa-miR-4524a-3p
- hsa-miR-924
- hsa-miR-6131
- hsa-miR-4803
- hsa-miR-3137
- hsa-miR-3651
- hsa-miR-4692
- hsa-miR-6796-5p
- hsa-miR-203b-3p
- hsa-miR-4322
- hsa-miR-193b-5p
- hsa-miR-223-5p
- hsa-miR-4781-3p
- hsa-miR-513c-3p
- hsa-miR-6855-5p
- hsa-miR-764
- hsa-miR-4766-5p
- hsa-miR-8081
- hsa-miR-5581-5p
- hsa-miR-147a
- hsa-miR-4666b
- hsa-miR-4439
- hsa-miR-6832-5p
- hsa-miR-5002-3p
- hsa-miR-8055
- hsa-miR-4635
- hsa-miR-4269
- hsa-miR-3934-5p
- hsa-miR-7158-3p
- hsa-miR-4297
- hsa-miR-6869-5p
- hsa-miR-3924
- hsa-miR-4742-5p
- hsa-miR-888-5p
- hsa-miR-6793-5p
- hsa-miR-3672
- hsa-miR-6880-3p
- hsa-miR-627-5p
- hsa-miR-6807-3p
- hsa-miR-548av-5p
- hsa-miR-6818-5p
- hsa-miR-513a-3p
- hsa-miR-3170
- hsa-miR-3136-5p
- hsa-miR-6736-5p
- hsa-miR-4514
- hsa-miR-548k
- hsa-miR-3606-3p
